positive regulation of type I hypersensitivity
Rattus norvegicus, Gene Ontology annotations

Any process that activates or increases the frequency, rate or extent of type I hypersensitivity, a type of inflammatory response.

Identifier: GO:0001812
Synonyms: up regulation of type I hypersensitivity; up-regulation of type I hypersensitivity; upregulation of type I hypersensitivity
Parent terms: is a regulation of type I hypersensitivity; is a positive regulation of hypersensitivity; is a positive regulation of immunoglobulin mediated immune response
Regulates: positively regulates type I hypersensitivity
Aspect: biological process
Evidence codes: IEA electronic annotation; IMP mutant phenotype; ISO sequence orthology

Genes annotated directly (3):
- Btk (Bruton tyrosine kinase): involved in, IMP PMID:22228807
- Igg-2a (gamma-2a immunoglobulin heavy chain): involved in, IEA
- Igh-6 (immunoglobulin heavy chain 6): involved in, IEA

Genes annotated directly: acts upstream of or within, ISO (4):
Fcer1a Fcer1g Fcgr2a LOC134481532
